Organism: Gallus gallus
Source: Gene Ontology annotations
Aspect: molecular function
Evidence codes: IBA biological aspect of ancestor; IEA electronic annotation

Genes annotated directly (1):
- PHGDH: enables, IEA; IBA

GO term: phosphoglycerate dehydrogenase activity
Catalysis of the reaction: 3-phosphoglycerate + NAD+ = 3-phosphohydroxypyruvate + NADH + H+.
Identifier: GO:0004617
Parent terms: is a oxidoreductase activity, acting on the CH-OH group of donors, NAD or NADP as acceptor
